Organism: Rattus norvegicus
Source: Rat Genome Database disease ontology annotations
Evidence codes: ISS sequence or structural similarity

Genes annotated directly (1):
- Gon4l (gon-4 like): ISS from MouseDO

Further genes annotated to more specific terms (6):
- Kdr (kinase insert domain receptor)
- Mtus1 (microtubule associated scaffold protein 1)
- Mir155 (microRNA 155)
- Ptgs1 (prostaglandin-endoperoxide synthase 1)
- Pik3r1 (phosphoinositide-3-kinase regulatory subunit 1)
- Uchl1 (ubiquitin C-terminal hydrolase L1)

Disease: salivary gland cancer
An oral cavity cancer that is located in the salivary gland.
Identifier: DOID:8850
Synonyms: cancer of salivary gland; malignant neoplasm of salivary gland; malignant tumor of the salivary gland
Parent terms: is a oral cavity cancer; is a Salivary Gland Neoplasms
Child terms with annotated genes: salivary gland carcinoma (5); epithelial-myoepithelial carcinoma (1)
